InterPro Predicted Protein Domain Annotations
Organism: Homo sapiens
Source: Harmonizome
Protein domains predicted for gene products based on sequence similarity to known domain signatures

## Aquaporin 3
Genes: AQP3

## Centrosomal protein C10orf90
Genes: C10orf90

## Methyltransferase TRM13
Genes: TRMT13

## Transthyretin
Genes: TTR

## Plethodontid receptivity factor PRF
Genes: CLCF1, CTF1

## Neuropeptide Y1 receptor
Genes: NPY1R

## Fibulin-1
Genes: FBLN1

## Protein of unknown function DUF726
Genes: TMCO4

## Mucin-16
Genes: MUC16

## Spexin
Genes: SPX

## Syntaxin-2
Genes: STX2

## Protein of unknown function DUF4570
Genes: CEP15

## Rho GTPase activating protein
Genes: ARHGAP12, ARHGAP15, ARHGAP27, ARHGAP9

## Snapin/Pallidin/Snn1
Genes: BLOC1S6, SNAPIN

## Calpain-1
Genes: CAPN1

## Prostate and testis expressed protein 1
Genes: PATE1

## Galanin receptor 2
Genes: GALR2

## Gelsolin
Genes: GSN

## Endothelin receptor A
Genes: EDNRA

## CART satiety factor
Genes: CARTPT

## Janus
Genes: PHPT1

## F-box only protein 3
Genes: FBXO3

## Centromere protein Q
Genes: CENPQ

## Malic enzyme, NAD-binding
Genes: ME1, ME2, ME3

## Protein of unknown function DUF4591
Genes: JHY

## USP8 dimerisation domain
Genes: STAMBP, STAMBPL1, USP8

## Histamine H2 receptor
Genes: HRH2

## Domain of unknown function DUF1087
Genes: CHD3, CHD4, CHD5

## Hydroxyacylglutathione hydrolase
Genes: HAGH, PNKD

## SSX
Genes: SSX1, SSX2, SSX3, SSX4B, SSX5, SSX7

